Gene set: PAK4
Species: Homo sapiens
Database: Harmonizome dataset PhosphoSitePlus Substrates of Kinases
Description: p21 protein (Cdc42/Rac)-activated kinase 4. PAK proteins, a family of serine/threonine p21-activating kinases, include PAK1, PAK2, PAK3 and PAK4. PAK proteins are critical effectors that link Rho GTPases to cytoskeleton reorganization and nuclear signaling. They serve as targets for the small GTP binding proteins Cdc42 and Rac and have been implicated in a wide range of biological activities. PAK4 interacts specifically with the GTP-bound form of Cdc42Hs and weakly activates the JNK family of MAP kinases. PAK4 is a mediator of filopodia formation and may play a role in the reorganization of the actin cytoskeleton. Multiple alternatively spliced transcript variants encoding distinct isoforms have been found for this gene. [provided by RefSeq, Jul 2008] (NCBI Entrez Gene Database, 10298)
Link: http://www.ncbi.nlm.nih.gov/gene/10298
Set type: kinase
Association: substrate-kinase associations from low-throughput or high-throughput phosphoproteomics data
Measurement: association by data aggregation

Genes (8):
RAN PAK4 ARHGEF2 STMN2 CTNNB1 ITGB5 PXN MYL12B
